Organism: Danio rerio
Source: FishEnrichr library Phenotype GeneRIF
Set type: genes linked to the term through PubMed papers that mention both

Genes (16):
- lrrk2 (leucine-rich repeat kinase 2)
- dio3b (iodothyronine deiodinase 3b)
- slc12a3 (solute carrier family 12 member 3)
- cers1 (ceramide synthase 1)
- mecom (MDS1 and EVI1 complex locus)
- slc4a3 (solute carrier family 4 member 3)
- ahi1 (Abelson helper integration site 1)
- vhl (von Hippel-Lindau tumor suppressor)
- stx16 (syntaxin 16)
- wwtr1 (WW domain containing transcription regulator 1)
- yap1 (Yes1 associated transcriptional regulator)
- dio1 (iodothyronine deiodinase 1)
- dio2 (iodothyronine deiodinase 2)
- dnmbp (dynamin binding protein)
- septin6 (septin 6)
- notch1a (notch receptor 1a)

Gene set: pronephric duct
